Organism: Homo sapiens
Source: ChEA3 tissue library, all tissues
Content: genes co-expressed with the factor in samples of this tissue

Co-expressed genes (300):
KLF13, EHBP1L1, GRK2, FBRS, PER1, MAPKAPK2, CIC, ARHGEF2, DENND4B, MYO18A, KCNAB2, ZNF865, DGKZ, PRKACA, SF1, FOSL2, LENG8, CAMTA2, SUN2, PPP1R9B, MYO9B, PLEKHM2, MCL1, KDM2A, REXO1,
RAPGEF1, PPP6R1, ANAPC2, PTK2B, WDTC1, MINK1, MAPK8IP3, TLE5, ATXN7L3, IQSEC1, TYK2, PPTC7, SRRM2, CSRNP1, FMNL1, TGFB1, PPP1R12C, SBF1, USF2, TMEM259, NCOR2, TPCN1, MLLT6, DNM2, ELF4,
CLASRP, ARHGAP4, EML3, ZNF592, CRTC2, SKI, KLF16, STAT6, PACS1, TNK2, ZNF316, PIP5K1C, PPP3R1, RELT, PI4KA, ARHGEF1, ATXN2L, GNAI2, SNRNP70, INPPL1, GAK, WDR81, XAB2, TMEM127, PRR12,
LRCH4, UPF1, CLCN7, MAN2C1, CYTH1, NBEAL2, MAFK, MKNK2, FAM53B, NRROS, USP19, RALGDS, TRAPPC10, CSNK1G2, SYNPO, ZMIZ2, STIM1, ARAP1, PNPLA6, CTDNEP1, ENGASE, TLN1, CTDSP1, PKD1P1, GAS7,
SYMPK, HNRNPUL2, RP11-958N24.1, SUPT6H, MAP7D1, KDM6B, TTC7A, PRMT2IP, PLCB2, TAMALIN, CSK, ARHGAP45, KMT2B, SRCAP, RAB35, FBXO41, MAFG, SMCR8, ANXA11, ZNF710, CHD3, TFE3, HNRNPUL1, RARA, MGRN1,
UBALD2, SCAF1, RXRA, ULK1, CHPF2, OGDH, ZER1, TAOK2, PTPN23, ATP2A2, PBX2, MPRIP, SH3BP1, ELL, MAN2B1, FOXO4, DGKD, ATG2A, INTS1, PPP1R16B, SIRPA, PARVG, TRIM8, RPS6KA4, ABHD17A,
TNRC18, AP5B1, TGOLN2, SEPTIN9, SBNO2, NOP9, KDM5C, SH3BP5L, ZSWIM8, NFE2L1, CCDC69, TCIRG1, POM121, ZYX, EFHD2, PKN1, PROB1, MYO1G, NOP53, ATXN1L, TOM1L2, DCAF15, CAMKK2, BTBD2, KHNYN,
MAP3K3, ABR, FURIN, SETD1B, NEURL4, PRRC2A, HDAC7, GIT1, DCAF8, JUND, CHMP4B, MYH9, MAN2A2, PRKCD, ANXA6, NUCB1, ERF, ITPRIP, PHRF1, SZRD1, ARL8A, CBX7, NUP210, FLII, ARHGEF18,
MFN2, RIN3, GNB1, NFIC, MGAT1, DOCK2, MXD4, GMIP, ARHGAP30, HTT, RASA3, DNAJB2, SRF, PPP1R18, ARHGEF11, CAPNS1, MIB2, SLC38A10, MADD, TBC1D2B, ZBTB7A, RUSF1, MYADM, ZBTB4, MYO15B,
ADD1, TRAPPC14, CPSF7, MBD6, ATN1, KCNC3, OSBPL5, PKD1, GSK3A, SHISA4, WAS, ZC3H7B, SART1, RNF44, GRK6, MAP2K7, ESRRA, CCDC88B, WBP2, HDAC10, SYVN1, BAZ2A, RXRB, FBRSL1, SEC16A,
OGFR, BAG6, PITPNM1, KLF9, TATDN2, RASGRP2, TSPOAP1, ATP2A3, TRABD, ESYT2, UBTF, RIPOR1, CORO6, CTDSP2, ZDHHC5, NCKAP1L, SETD1A, MSN, GAB2, SIN3B, AKNA, CREBBP, FHOD1, GRINA, TEF,
IL17RA, NLRC5, ACAP3, FYCO1, AKT1, KLF2, CICP14, ANKRD52, TFEB, U2AF2, AGPAT3, ZBTB47, SH2B1, SMG5, OBSCN, BCL9L, SMAP2, REPIN1, DNAJC5, DLST, CUL9, MED15, ACIN1, SUPT5H, APH1A

Transcription factor: MEF2D (myocyte enhancer factor 2D)
